Organism: Danio rerio
Source: ZFIN single-gene phenotypes, by affected structure or process
Aspect: biological process

Genes whose perturbation gives this phenotype (4):
- eif4a3 (eukaryotic translation initiation factor 4A3): (decreased process quality) AB + MO1-eif4a3 + MO2-eif4a3 ZDB-PUB-210430-12; (decreased process quality) eif4a3<ouc6/ouc6> ZDB-PUB-210430-12
- igf2a (insulin like growth factor 2a): (disrupted) AB/TU + MO1-igf2a ZDB-PUB-090518-24
- igf2b (insulin like growth factor 2b): (disrupted) AB/TU + MO1-igf2b ZDB-PUB-090518-24
- net1 (neuroepithelial cell transforming 1): (decreased process quality) WT + MO1-net1 ZDB-PUB-161204-10

Further genes annotated to more specific terms (4):
- bmp4 (bone morphogenetic protein 4)
- pou5f3 (POU domain, class 5, transcription factor 3)
- six2a (SIX homeobox 2a)
- sox19b (SRY-box transcription factor 19b)

Phenotype: dorsal/ventral axis specification
The establishment, maintenance and elaboration of the dorsal/ventral axis. The dorsal/ventral axis is defined by a line that runs orthogonal to both the anterior/posterior and left/right axes. The dorsal end is defined by the upper or back side of an organism. The ventral end is defined by the lower or front side of an organism.
Identifier: GO:0009950
Synonyms: dorsal-ventral axis specification; dorsoventral axis specification
Parent terms: is a axis specification; part of dorsal/ventral pattern formation
Child terms with annotated genes: zygotic specification of dorsal/ventral axis (2); polarity specification of dorsal/ventral axis (2)
